Compounds and their targets, Probes & Drugs
Organism: Homo sapiens

PD139110: AKT1 (covalent; biochemical pActivity 5.33)
PD139114: AKT1 (covalent; biochemical pActivity 5.35)
PD139285: AKT1 (covalent; biochemical pActivity 5.53); PRKACA (biochemical pActivity 6.37)
PD139121: AKT1 (covalent; biochemical pActivity 6.24); CTSL (biochemical pActivity 6.82)
PD139282: AKT1 (covalent; biochemical pActivity 6.55)
LACTOQUINOMYCIN: AKT1 (covalent; biochemical pActivity 6.83); ROCK2 (biochemical pActivity 7.96)
PD139280: AKT1 (covalent; biochemical pActivity 7.36)
RO0318564-000: AKT1 (inhibitor; biochemical pActivity 5.68); PRKCG (biochemical pActivity 6.44); PRKCB (biochemical pActivity 6.44)
PD195084: AKT1 (inhibitor; covalent)
PD195085: AKT1 (inhibitor; covalent)
PD194496: AKT1 (inhibitor; covalent; biochemical pActivity 6.72)
PD194497: AKT1 (inhibitor; covalent; biochemical pActivity 7.72; cellular pActivity 7.9)
PD194493: AKT1 (inhibitor; covalent; biochemical pActivity 7.97; cellular pActivity 8.24)
PD194495: AKT1 (inhibitor; covalent; biochemical pActivity 8.34; cellular pActivity 8.3)
PD194977: AKT1 (inhibitor; covalent; cellular pActivity 6.42)
SR13668: AKT1 (inhibitor; drug target)
TAS0612: AKT1 (inhibitor; drug target); AKT2 (inhibitor; drug target); AKT3 (inhibitor; drug target)
PD004946: AKT2 (biochemical pActivity 4.47)
Akt-I-1,2: AKT2 (biochemical pActivity 4.64); AKT1 (biochemical pActivity 5.47)
PD004816: AKT2 (biochemical pActivity 5.28)
PD241713: AKT2 (biochemical pActivity 6.11); GSK3B (cellular pActivity 4.96)
AT7867: AKT2 (biochemical pActivity 6.26); AKT3 (biochemical pActivity 7.33); AKT1 (biochemical pActivity 7.5)
PD064130: AKT2 (biochemical pActivity 6.55)
Akt1/Akt2-IN-2: AKT2 (biochemical pActivity 6.67; cellular pActivity 6.35); AKT3 (biochemical pActivity 5.14); AKT1 (biochemical pActivity 6.86; cellular pActivity 6.44)
PD242555: AKT2 (biochemical pActivity 6.75); KIT (cellular pActivity 5.26); GSK3B (cellular pActivity 4.82)
MS98: AKT2 (biochemical pActivity 6.85; cellular pActivity 6.98); AKT3 (biochemical pActivity 8.09; cellular pActivity 7.6); AKT1 (biochemical pActivity 8.4; cellular pActivity 7.76)
RG7440-NH2: AKT2 (biochemical pActivity 7.18); AKT1 (biochemical pActivity 7.62; cellular pActivity 5.84); AKT3 (biochemical pActivity 7.35)
PD081554: AKT2 (biochemical pActivity 7.4); AKT1 (biochemical pActivity 8.7)
PD082157: AKT2 (biochemical pActivity 7.6); AKT1 (biochemical pActivity 8.7); GSK3B (cellular pActivity 6.43)
PD004700: AKT2 (biochemical pActivity 8.1); GSK3B (cellular pActivity 6.26)
PD088674: AKT2 (biochemical pActivity 8.3); AKT1 (biochemical pActivity 8.52)
PD004699: AKT2 (biochemical pActivity 8.3); GSK3B (cellular pActivity 6.1)
PD194978: AKT2 (cellular pActivity 4.88); AKT1 (inhibitor; covalent; biochemical pActivity 7.32; cellular pActivity 7.32)
RO1153136-000: AKT2 (inhibitor; biochemical pActivity 5.59); MAPK14 (biochemical pActivity 5.5; cellular pActivity 4.95); MAP2K3 (inhibitor; biochemical pActivity 5.83)
MS15: AKT2 (inhibitor; biochemical pActivity 7.05; cellular pActivity 7.05); AKT1 (inhibitor; biochemical pActivity 6.1; cellular pActivity 6.87); AKT3 (inhibitor; biochemical pActivity 6.26; cellular pActivity 6.26)
PD062773: AKT3 (biochemical pActivity 7.14); AKT1 (biochemical pActivity 7.17; cellular pActivity 6.13); AKT2 (biochemical pActivity 6.6)
MS170: AKT3 (biochemical pActivity 8.19; cellular pActivity 7.84); AKT2 (biochemical pActivity 7.11; cellular pActivity 7.3); AKT1 (biochemical pActivity 8.89; cellular pActivity 8.19)
PD080927: AKT3 (cellular pActivity 6.16); AKT2 (cellular pActivity 7.82); AKT1 (cellular pActivity 7.32)
INY-03-041: AKT3 (cellular pActivity 8.46); AKT1 (cellular pActivity 8.7); AKT2 (cellular pActivity 8.17)
Engasertib: AKT3 (inhibitor; biochemical pActivity 5.56); AKT2 (inhibitor; biochemical pActivity 7.05); AKT1 (inhibitor; biochemical pActivity 6.89)
